Organism: Candida tropicalis MYA-3404
Source: Gene Ontology annotations
Aspect: cellular component
Evidence codes: IEA electronic annotation

Genes annotated directly: located in, IEA (7):
- CDC5 (polo kinase)
- CTRG_04010 (uncharacterized protein)
- MCD1 (kleisin alpha)
- NOP1 (rRNA methyltransferase)
- SFL1 (Sfl1p)
- SFL2 (Sfl2p)
- SNF5 (Snf5p)

Further genes annotated to more specific terms (7):
- ORC3 (origin recognition complex subunit 3)
- DLH1 (recombinase)
- CTRG_04401 (origin recognition complex subunit 6)
- MEC3 (Mec3p)
- POL32 (DNA polymerase delta subunit)
- DDC1 (Ddc1p)
- CTRG_00522 (chromatin-remodeling ATPase)

GO term: nuclear chromosome
A chromosome that encodes the nuclear genome and is found in the nucleus of a eukaryotic cell during the cell cycle phases when the nucleus is intact.
Identifier: GO:0000228
Parent terms: is a chromosome; part of nuclear lumen
Child terms with annotated genes: condensed nuclear chromosome (3); nuclear origin of replication recognition complex (2); Ino80 complex (1); nuclear replication fork (1)
